Organism: Homo sapiens
Source: DisGeNET, all sources
Class: Disease or Syndrome

Score below 0.1, mostly text-mined (12):
- ANXA1 (annexin A1)
- CRP (C-reactive protein)
- DCN (decorin)
- HMGB1 (high mobility group box 1)
- IFNG (interferon gamma)
- CXCL10 (C-X-C motif chemokine ligand 10)
- LEP (leptin)
- RASA1 (RAS p21 protein activator 1)
- CCL2 (C-C motif chemokine ligand 2)
- SSRP1 (structure specific recognition protein 1)
- ADIPOQ (adiponectin, C1Q and collagen domain containing)
- RGS6 (regulator of G protein signaling 6)

Disease: Exacerbation of idiopathic pulmonary fibrosis
UMLS: C2242482
